HLA-DQB2 (Homo sapiens): relations recorded in curated interaction databases

HLA-DQB2 interacts with ATE1 (IntAct/BioGRID) [PMID 26186194, 28514442, 33961781]; COL14A1 (IntAct/BioGRID) [PMID 26186194, 28514442]; ERAP1 (BioGRID) [PMID 26186194]; OAF (BioGRID) [PMID 26186194]; PLEKHA4 (BioGRID) [PMID 31091453]; POTEF (IntAct/BioGRID) [PMID 28514442, 33961781]; PRL (IntAct/BioGRID) [PMID 26186194, 28514442]; PRPS2 (IntAct/BioGRID) [PMID 28514442]; TRMT44 (BioGRID) [PMID 26186194, 33961781].